Transcription factor: ZNF639 (zinc finger protein 639)
Species: Homo sapiens
Database: ChEA3, Enrichr query co-occurrence library
Content: the 300 genes that most often appear with the factor in gene lists submitted for enrichment analysis

Co-occurring genes (299):
NCOA3, POLR1B, EGR1, BHLHE40, MRPS7, MRPS12, PDPK1, GNPDA1, MYC, FEM1C, CISD2, LRIG1, AURKB, CTDSP2, XPOT, EPRS1, PRNP, DDX21, POLR1G, DDR2, TFAM, DEK, TBL1XR1, ECT2, EIF5,
SRCAP, NOP58, JUN, HNRNPU, MBNL1, HOOK2, MATR3, TRAF3, SERBP1, RFC4, ITM2C, NPM1, MTHFD2, HSPA8, MAT2A, NUP153, TMPO, DDIT4, ZNF146, ATF4, MSH6, PXDN, BCLAF1, SLC38A2, HHAT,
DDX17, NUCKS1, TAF1D, TFRC, E2F3, SRSF7, MLF2, PRKCSH, CDK1, EIF4A2, INSL6, SGK1, PIGU, POLR2D, SMC3, PKN1, CCND1, GDF15, IVNS1ABP, ACTL6A, SSR3, RNF138, PSAT1, FOS, HNRNPC,
B3GNT2, NAA50, EFNA2, SKIL, MTDH, PRKDC, UGCG, NFYB, SMC4, USP1, LDHA, YY1, FANCA, HNRNPA2B1, PIK3R1, SET, CELSR1, RSL1D1, ABCB1, LBR, DCUN1D1, CHEK2, TRA2B, AMD1, KPNA2,
TOPBP1, RRM2, NAP1L1, NMD3, TOP2A, NOL11, GDNF, XPO1, CSE1L, HMGB1, HMGB2, SP3, PIK3CA, ZZZ3, YBX1, IRS2, IFRD1, CDKN1A, DHX15, HSPB1, MCM4, MAD2L1, CDC6, AZIN1, FXR1,
NDC1, RSL24D1, SQSTM1, GNL3, KLHL24, HSP90AB1, SLC22A5, U2SURP, CCT6A, NAE1, DUSP12, MYNN, IRF2BP2, BTG1, NOP56, RAD23B, ACTB, MCM7, GTPBP4, SP1, VIM, GMPS, MELTF, MKI67, EEF1A1,
MDM2, IER3, LCOR, MCM10, SMARCA5, EEF2, CDCA4, KLF6, JUNB, SLC38A1, HSPD1, PPP1R15B, HSPH1, SYNCRIP, POLR1F, BRIX1, RBM39, ZNF148, SRSF6, MCM2, ID3, CAV1, TOB1, BIRC5, NFKBIA,
NR1D2, COLEC11, PHGDH, HOOK1, PSIP1, NUP54, ANLN, SMIM29, MCM6, ASPM, ADNP, EIF2S1, MORF4L1, CITED2, WDR43, UCHL5, GINS1, NRAS, PLK1, CEBPZ, FADS1, HSP90AA1, BCL6, EIF1AX, DDX18,
ZMAT3, SIRT1, SMAD4, CCN2, SLC25A21, STARD7, MCL1, ZWILCH, RAD21, EEF1D, MCM3, CEBPB, PDCD10, STMN1, CDC25A, HSPA4, QSER1, NASP, RCC1, THUMPD1, MAPK6, CTNNB1, FBXO5, RRP1B, LMNB1,
ETF1, ZNF281, PAICS, ELK4, UBE2T, ZMYND8, HSPA5, CBX3, ALDOA, RHOB, NAMPT, VRK1, LRRC58, FKBP5, SRSF3, RAN, UBA2, DDX5, GNA13, PUM2, SUB1, HSPA9, MIS18BP1, TUBB2A, AHCTF1,
RABGGTB, SFPQ, CYCS, TCF12, SRSF1, ZNF267, UBC, PRMT3, POPDC1, SUZ12, SRSF2, OSER1, GRPEL2, PRKCI, PRC1, SOCS2, EIF4G1, FOXN2, NUCLEOLIN, KPNA4, ERRFI1, DBF4, CNBP, ZFP36L1, AGO2,
TUBA1B, WAC, ZBTB44, HECA, SLC20A1, DHX36, CDC20, LSM14A, G3BP1, ID2, MIS18A, JUND, YTHDF2, GADD45A, PCF11, RBBP8, ZBTB35, AP1AR, CCNA2, TOPORS, DHCR7, CCNG1, H1-2, PRP4K
